Gene set: VPS29
Species: Homo sapiens
Database: Enrichr library BioPlex 2017
Set type: proteins that physically interact with the named protein or belong to its complex
Resource: http://bioplex.hms.harvard.edu/

Genes (21):
VPS26C COMMD6 DENND10 CCDC93 COMMD8 CCDC22 TBC1D5 COMMD3 VPS35 COMMD9 MCM7 COMMD2 COMMD5 COMMD10 COMMD7 VPS35L ANKRD27 VPS26A VPS26B COMMD1 COMMD4
